# IFOSFAMIDE

Organism: Homo sapiens
Source: Harmonizome dataset DGIdb Drug Targets 2026
Set type: drug
Association: protein-drug associations by data aggregation and curation
Measurement: association by data aggregation

The simplest member of the class of ifosfamides that is 1,3,2-oxazaphosphinan-2-amine 2-oxide substituted by 2-chloroethyl groups on both the nitrogen atoms respectively. It is a nitrogen mustard alkylating agent used in the treatment of advanced breast cancer. (Chemical Entities of Biological Interest Ontology, CHEBI_5864)

Genes (12):
KLC3 ERCC2 MGMT DNMT1 HSPA4 GSTP1 IL6 ABCG2 ALK ABCB1 ALDH1A1 TP53

Link: https://dgidb.org/results?searchType=drug&searchTerms=IFOSFAMIDE
